Organism: Homo sapiens
Source: Gene Ontology annotations
Aspect: molecular function
Evidence codes: ISS sequence or structural similarity

Genes annotated directly (2):
- SLC5A1 (solute carrier family 5 member 1): enables, ISS (has input L-xylose; has input D-xylose)
- SLC5A3 (solute carrier family 5 member 3): enables, ISS (has input L-xylose)

GO term: pentose transmembrane transporter activity
Enables the transfer of a pentose sugar from one side of a membrane to the other. Pentose is a monosaccharide with 5 carbon atoms.
Identifier: GO:0015146
Parent terms: is a monosaccharide transmembrane transporter activity
